Gene list: GOBP_REGULATION_OF_VASCULOGENESIS
Species: Homo sapiens
Database: MSigDB 2026.2.Hs, GO biological process
Description: regulation of vasculogenesis
Exact source: GO:2001212

Members (17):
RRAS, UCN2, RIN2, HEY2, TMEM100, EMP2, RAPGEF2, CD34, HIF1AN, HEY1, CEACAM1, DSP, KDR, RTN4, ADM, RAP1A, ASB4
